Regulator: RAI14 (retinoic acid induced 14)
Species: Homo sapiens
Database: RegNetwork

Targets (4):
FEZ1, YWHAB, YWHAG, YWHAQ
